GO term: nephron tubule morphogenesis
Species: Xenopus laevis
Database: Gene Ontology annotations
Description: The process in which the anatomical structures of a nephron tubule are generated and organized. A nephron tubule is an epithelial tube that is part of the nephron, the functional part of the kidney.
Identifier: GO:0072078
Parent terms: is a renal tubule morphogenesis; is a nephron epithelium morphogenesis; part of nephron tubule development
Child terms with annotated genes: pronephric nephron tubule morphogenesis (5); nephron tubule formation (5); distal tubule morphogenesis (1); proximal tubule morphogenesis (2); mesonephric tubule morphogenesis (3)
Aspect: biological process
Evidence codes: IEA electronic annotation

Genes annotated directly (1):
- wt1.S (WT1 transcription factor S homeolog): acts upstream of or within, IEA

Further genes annotated to more specific terms (8):
fgf1.L, gdnf.L, hey1.S, irx1.L, irx1.S, irx3.L, mecom.S, tcf21.L
